Organism: Homo sapiens
Source: ChEA3 tissue library, colon
Content: genes co-expressed with the factor in samples of this tissue

Co-expressed genes (300):
SLAMF7, LAX1, PIM2, IGHV4-59, IGLV2-14, IGKV1D-39, XBP1, KLHL6, IGHV2-5, IGLV1-51, DERL3, IGLC1, IGHV3-33, GLCCI1, TENT5C, ENTPD1, ADA2, IGKV2-28, IGLV2-23, IGKV1-5, IGHV3-30, ST6GAL1, CPNE5, UBE2J1, EDEM1,
HLA-DRA, IGKV3-15, IGLC2, IGHV3-53, ST8SIA4, SFMBT2, IGLC3, IGHV3-21, CD180, HLA-DRB1, HLA-DMB, HERPUD1, SLFN11, CH17-60O17.5, IGKC, IFNAR2, HLA-DQB1, IGHV3-11, HLA-DMA, TNFRSF17, IGHJ5, ADAM28, ARHGEF6, MZB1, IGHV3-23,
IGHV5-51, IGHJ4, SLAMF1, HLA-DPB1, IGKJ4, IGLL5, IGKJ1, IGKJ2, TP53INP1, IGKV2-30, IGLV3-25, HLA-DOA, SUSD6, CD38, PRDM1, IGHV3-20, IGHG1, IGKJ3, FKBP11, FCGR2B, AC233755.2, NCKAP1L, IGLV3-1, DOCK2, IGHV1-46,
IGHV2-70, ENPP2, MAN2B1, IGHV4-61, IGHV6-1, CHST2, ITGA4, DAPP1, IGHJ3, AC233755.1, CD4, IL10RA, IGKJ5, SLAMF8, IGHV3-7, AC136616.2, LPXN, WIPF1, CD84, LILRB1, FGD2, POU2F2, IGHGP, IGHG3, CIITA,
LCP2, IRF8, HLA-DPA1, ISG20, IGHV4-4, CH17-212P11.4, IGHV2-26, IGHV4-55, SEL1L3, IKZF1, SAMD9L, DOCK8, SLC15A3, SEC11C, ANKRD36BP2, IGLJ3, PIK3CG, BTK, DOCK10, CD86, IGLV1-47, RASSF5, IL1R1, CYLD, IGHA1,
IGLV1-44, AC141272.1, IFI30, EVI2B, IFI16, IGLV1-40, POU2AF1, PLA2G7, IGHV3-15, IGHJ3P, SYVN1, SAMSN1, IGLV2-18, IGKV1D-8, CASP10, IGHV1-17, STAT2, MMP12, ZEB2, IGLJ2, CYBB, ZBP1, SP140, SEMA4A, MXRA5,
CH17-224D4.1, PTK2B, ELMO1, CPA3, SRGN, LUM, DUSP22, MAPKAPK2, TXNDC11, IGHV3-74, MGAT1, IGHV3OR16-16, CCR6, WDFY4, SLAMF6, BTN3A3, CD53, SLC1A4, PLXNC1, RP11-294C11.5, BTN3A1, CMKLR1, IGHV3-73, PTPRC, CD68,
AC245015.1, CXCR4, VCAM1, FPR3, IGHV3OR16-9, IRF1, IGHJ1, SAMHD1, IRAG2, SLA, CCR5, LITAF, TAP1, IGHV3-65, IGHG2, RHOH, HCLS1, CH17-224D4.2, IGLV3-10, FCRL5, MLKL, PIK3AP1, CXCL1, GBP2, IL16,
CYRIA, TBC1D9, HLA-DOB, TLR10, CELF2, IGHJ2, TIFAB, LAPTM5, STAT5A, PTPN22, IGHV3-49, CTSH, EVI2A, MEI1, IGLV3-21, RUBCN, FCHSD2, IGHG4, HSH2D, JAK3, BTLA, RAPGEF1, IKZF3, IRF2, STAT3,
RFTN1, IGLV6-57, TASL, MAP4K1, MPEG1, LY9, SP110, TSPAN11, CD48, APOL1, CSF1R, IGHV3-48, IL21R, ETV6, DNASE1L3, CLIC2, GBP1, CH17-60O17.7, GPR132, CLECL1, IGSF6, CHI3L1, STK17B, IL7R, FGL2,
IL2RA, TXNDC15, CSF2RB, TBXAS1, AC103563.4, PNOC, HLA-DRB3, P2RY8, PARP9, NLRC5, SEMA4D, ADGRG5, RAB31, ZHX2, TMEM273, PNRC1, TIGIT, INPP5D, IGHV1OR15-1, RP11-294C11.4, APOL3, ERLEC1, GAS7, LY86, CD27,
MS4A1, LILRB4, IFNAR1, TAP2, CTSS, NFKBIZ, C1S, AKNA, IRAK3, GVINP1, CBFA2T3, GIT2, CD72, CD80, APOL2, LCP1, TNFAIP8, ENTPD4, CTSK, GNGT2, APLNR, IGHV1OR16-1, IGKV2D-40, C2, VOPP1

Transcription factor: IRF4 (interferon regulatory factor 4)
